Gene set: itgal
Organism: Homo sapiens
Source: Harmonizome dataset GeneRIF Biological Term Annotations
Set type: biological term
Association: gene-biological term associations from literature-supported statements describing functions of genes
Measurement: association by literature curation
integrin, alpha L (antigen CD11A (p180), lymphocyte function-associated antigen 1; alpha polypeptide). ITGAL encodes the integrin alpha L chain. Integrins are heterodimeric integral membrane proteins composed of an alpha chain and a beta chain. This I-domain containing alpha integrin combines with the beta 2 chain (ITGB2) to form the integrin lymphocyte function-associated antigen-1 (LFA-1), which is expressed on all leukocytes. LFA-1 plays a central role in leukocyte intercellular adhesion through interactions with its ligands, ICAMs 1-3 (intercellular adhesion molecules 1 through 3), and also functions in lymphocyte costimulatory signaling. Two transcript variants encoding different isoforms have been found for this gene. [provided by RefSeq, Jul 2008] (NCBI Entrez Gene Database, 3683)

Genes (7):
FTO, ITGA6, ITGAL, ITGB1, PIK3R3, PON1, SERPINA12
